Organism: Homo sapiens
Source: ChEA3 tissue library, colon
Content: genes co-expressed with the factor in samples of this tissue

Co-expressed genes (300):
ZFHX2, CBL, POM121C, SAMD4B, KASH5, PHC1P1, POM121, GATAD2B, CASP2, PHC1, CORO2B, JARID2, CDH4, PHF8, SYT3, DLG4, NLGN3, ZMYM3, MAPK1IP1L, ARK2C, RFX7, CACNA1B, UBE2R2, GAREM2, ST8SIA2,
ABI2, SIN3A, ZNF609, KIF5A, ARID1A, MTCL2, FSD1, ZNF532, R3HDM1, NLGN2, BCORL1, MAPT, SLC41A1, MEIS3, DPF2, KDM2B, INPP5F, SSH1, C16orf96, MTMR1, AP000654.5, WASF1, DRC2, FBXO10, SLC35B4,
RBPJ, DENND5A, ZKSCAN8, TECTA, GUCA1A, MEX3A, SUFU, GPATCH8, KCNC1, HNRNPCP10, SCRN1, DNAI1, RP11-460E7.8, RPS5P3, POGZ, BSN, ATP6V1G2, NAT16, GDI1, FAM234B, RP11-104H15.12, CREBBP, CTXN3, CCDC160, NCOA6,
FAM219A, MECP2, ABCC1, HCN4, SCAF4, DNAH10OS, PATL1, RAB6B, STX2, ATP5MC1P7, USP49, CPNE9, MRAS, STOX2, RNF4, PRRC2B, CTA-440B3.1, CELSR3, AANAT, TENM4, ITPRIPL1, DCAF7, ZNF384, SBK1, PBX3,
DMRT3, CEP170, WASF3, ASPNAT, TLCD5, ARNT2, MARK4, SLC1A3, PPFIA4, SETD5, SPOCK3, UCP3, BRSK1, SRRM4, SPIRE1, MGAT5B, MSI1, SHISA7, DVL3, LSM14A, DPF1, GREB1, AIDA, ANKRD52, HEATR6,
HCFC1, RGS20, RTL5, PRRC2A, POU6F1, ATP11A, ZDHHC22, ASAP1, CLCN6, MLLT11, APLP1, ADNP, TTYH2, TLCD3B, SLC23A2, WNK1, ZNF738, MN1, HSPE1P18, PNMA8A, CCDC136, FBXO17, CHAMP1, TUBB4A, FOXN4,
SRGAP2C, ATXN2L, RAI1, SKI, MDC1, DLL3, INSRR, NREP, TBL1X, ELAVL1, NAV1, MCFD2, ERBB4, ANKLE1, ARL5C, CAVIN4, ODAD4, PAK5, LIMK1, POLR2A, CELSR2, ENO2, SMARCA1, DIRAS1, EXTL3,
CSNK2A2, TAF3, RP11-1319K7.1, RP11-195E2.2, RND2, CACHD1, ADD2, CYP2F1, TNPO2, FRMPD3, CTD-2010I16.1, BCL9, ANKRD13B, TUBB, ANK1, OR7E129P, TMEM221, HOXC8, RP1-102E24.1, PAX2, FAM161A, GOLGA6L9, FUS, NALF2, STK36,
OR4F13P, TANC2, CGB2, PTPRS, SCHIP1, PRR11, OR7G2, UTP4, GPC2, RGMA, ZFHX4, MAML1, ASXL1, TMEFF1, GRK3, CATSPER4, MYT1, GOLGA6L4, DNAH17, LL0XNC01-240C2.1, GGNBP1, PRR36, SF1, CCDC54, KRABD4,
POM121L4P, PCBP4, SLC6A5, SIX4, ACRV1, SLC1A2, SRGAP3, ST18, SLC25A44, PPP2R2A, YLPM1, PDLIM1P4, KIF5C, AC092106.1, ST8SIA3, SMG7, HYCC1, SYNGAP1, LOXL3, DPYSL5, CERS1, DRD5P2, DCC, ZNF175, ERC2,
RAET1K, MAP2, AC104131.1, GNL2, SMARCD1, APOBEC2, PARP2, NCKAP5L, RP11-632K20.6, LINGO1, LDLRAD3, PNMA2, AC024082.3, GLI2, PDE4A, NHLH2, LHX5, HNRNPA1P30, GDPD5, FBN3, ZNF496, SEPTIN3, MEIG1, RP4-560B9.4, USP36,
CCDC88A, PIANP, LRRC39, PSMD5, ANKRD6, CCDC184, UBAP2L, MAMLD1, RNF182, SYT2, SYT11, ENTREP3, AC009518.2, RDX, DNAAF9, GNAI2P2, RBMXP4, SLC26A11, GNG3, C2CD2, SPINDOC, GPR75, AC092638.2, AOC2, PIP4K2B

Transcription factor: IKZF4 (IKAROS family zinc finger 4)
